microRNA set: CAGAUUC
Species: Rattus norvegicus
Database: miEAA, miRBase Seed family mature

microRNAs (1):
rno-miR-10b-3p
